# Indirubin-3-methoxime

Organism: Homo sapiens
Source: Probes & Drugs

Targets (7):
- AURKA (aurora kinase A): biochemical pActivity 5.37
- AURKB (aurora kinase B): biochemical pActivity 5.52
- AURKC (aurora kinase C): biochemical pActivity 6.4
- CDK5 (cyclin dependent kinase 5): biochemical pActivity 6.4
- CDK5R1 (cyclin dependent kinase 5 regulatory subunit 1): biochemical pActivity 6.4
- GSK3A (glycogen synthase kinase 3 alpha): biochemical pActivity 6.52
- GSK3B (glycogen synthase kinase 3 beta): biochemical pActivity 6.52
